Organism: Homo sapiens
Source: Harmonizome dataset InterPro Predicted Protein Domain Annotations
Set type: protein domain
Association: protein-protein domain associations by sequence similarity to domain signatures
Measurement: association by computational motif search

Genes (26):
- NUDT8 (nudix hydrolase 8)
- IDI1 (isopentenyl-diphosphate delta isomerase 1)
- NUDT22 (nudix hydrolase 22)
- NUDT16 (nudix hydrolase 16)
- IDI2 (isopentenyl-diphosphate delta isomerase 2)
- NUDT14 (nudix hydrolase 14)
- NUDT12 (nudix hydrolase 12)
- NUDT10 (nudix hydrolase 10)
- NUDT21 (nudix hydrolase 21)
- NUDT6 (nudix hydrolase 6)
- TRPM2 (transient receptor potential cation channel subfamily M member 2)
- NUDT5 (nudix hydrolase 5)
- NUDT2 (nudix hydrolase 2)
- NUDT3 (nudix hydrolase 3)
- NUDT7 (nudix hydrolase 7)
- NUDT9 (nudix hydrolase 9)
- NUDT17 (nudix hydrolase 17)
- NUDT19 (nudix hydrolase 19)
- NUDT15 (nudix hydrolase 15)
- NUDT4 (nudix hydrolase 4)
- NUDT11 (nudix hydrolase 11)
- NUDT1 (nudix hydrolase 1)
- NUDT13 (nudix hydrolase 13)
- DCP2 (decapping mRNA 2)
- NUDT18 (nudix hydrolase 18)
- MUTYH (mutY DNA glycosylase)

Gene list: NUDIX hydrolase domain
Link: https://www.ebi.ac.uk/interpro/entry/IPR000086
